Organism: Homo sapiens
Source: Enrichr library Elsevier Pathway Collection
Set type: genes taking part in a curated pathway
Resource: http://www.transgene.ru/disease-pathways/

Genes (24):
RAB13, VASP, CTNNB1, VCL, TJP2, MAGI2, ACTN1, CTTN, VAPA, AFDN, CTNNA1, CDK4, AKT1, MAP3K20, CGN, PTEN, OCLN, ILK, MAGI3, TJP1, YBX3, EPB41, HSF1, SYMPK

Gene set: Tight Junction Assembly (Occludin)
